# ltc4

Organism: Homo sapiens
Source: Harmonizome dataset GeneRIF Biological Term Annotations
Set type: biological term
Association: gene-biological term associations from literature-supported statements describing functions of genes
Measurement: association by literature curation

Genes (7):
FCER1A PTGDR ALOX5 PARP1 CYSLTR2 ABCC1 LTC4S
